# L-isoleucine catabolic process

Organism: Candida albicans SC5314
Source: Gene Ontology annotations
Aspect: biological process
Evidence codes: IBA biological aspect of ancestor

The chemical reactions and pathways resulting in the breakdown of L-isoleucine.

Genes annotated directly (1):
- BAT22 (Bat22p): involved in, IBA

Identifier: GO:0006550
Synonyms: isoleucine breakdown; isoleucine catabolism; isoleucine degradation
Parent terms: is a branched-chain amino acid catabolic process; is a proteinogenic amino acid catabolic process
